6-pyruvoyltetrahydropterin synthase activity
Sus scrofa, Gene Ontology annotations

Catalysis of the reaction: 7,8-dihydroneopterin 3'-triphosphate = 6-pyruvoyl-5,6,7,8-tetrahydropterin + H+ + triphosphate.

Identifier: GO:0003874
Parent terms: is a carbon-oxygen lyase activity, acting on phosphates
Aspect: molecular function
Evidence codes: IBA biological aspect of ancestor; IEA electronic annotation

Genes annotated directly (2):
- A0A8W4FDH0: enables, IEA
- PTS (6-pyruvoyltetrahydropterin synthase): enables, IEA; IBA
